Gene list: Abnormal Cerebellar Granule Layer Morphology MP:0000886
Species: Mus musculus
Database: Enrichr library MGI Mammalian Phenotype Level 4 2024
Set type: genes associated with a phenotype
Resource: http://www.informatics.jax.org/

Genes (41):
- Afg3l2 (AFG3-like AAA ATPase 2)
- Agtpbp1 (ATP/GTP binding protein 1)
- Ahi1 (Abelson helper integration site 1)
- Aifm1 (apoptosis-inducing factor, mitochondrion-associated 1)
- Ass1 (argininosuccinate synthetase 1)
- Atp1b2 (ATPase, Na+/K+ transporting, beta 2 polypeptide)
- Atp7a (ATPase, copper transporting, alpha polypeptide)
- Casp3 (caspase 3)
- Cbln1 (cerebellin 1 precursor protein)
- Ccnd2 (cyclin D2)
- Cers2 (ceramide synthase 2)
- Clcc1 (chloride channel CLIC-like 1)
- Cntn1 (contactin 1)
- Cp (ceruloplasmin)
- Ctnna2 (catenin alpha 2)
- Dab1 (disabled 1)
- En2 (engrailed 2)
- Fzd4 (frizzled class receptor 4)
- Gm2a (GM2 ganglioside activator protein)
- Grid2 (glutamate receptor, ionotropic, delta 2)
- Kcnj6 (potassium inwardly-rectifying channel, subfamily J, member 6)
- Krt1 (keratin 1)
- Mecp2 (methyl CpG binding protein 2)
- Psap (prosaposin)
- Mthfr (methylenetetrahydrofolate reductase)
- Myh10 (myosin, heavy polypeptide 10, non-muscle)
- Pex2 (peroxisomal biogenesis factor 2)
- Plp1 (proteolipid protein (myelin) 1)
- Plxnb2 (plexin B2)
- Pou1f1 (POU domain, class 1, transcription factor 1)
- Ppt2 (palmitoyl-protein thioesterase 2)
- Ptf1a (pancreas specific transcription factor, 1a)
- Pura (purine rich element binding protein A)
- Reln (reelin)
- Rora (RAR-related orphan receptor alpha)
- Rpl27a (ribosomal protein L27A)
- Sema4c (sema domain, immunoglobulin domain (Ig), transmembrane domain (TM) and short cytoplasmic domain, (semaphorin) 4C)
- Serpine2 (serine (or cysteine) peptidase inhibitor, clade E, member 2)
- Tmem176b (transmembrane protein 176B)
- Tubb4a (tubulin, beta 4A class IVA)
- Unc5c (unc-5 netrin receptor C)
